Organism: Caenorhabditis elegans
Source: WormBase anatomy annotations

Genes expressed here (14):
- inx-13 (Innexin): WBPaper00034741
- ptr-10 (SSD domain-containing protein): WBPaper00031917 | enriched, WBPaper00061340
- ets-4 (Transcription factor ets-4): WBPaper00004512 | enriched, WBPaper00061340
- inx-8 (Innexin-8): WBPaper00034741
- grl-18 (Ground-like domain-containing protein): enriched, WBPaper00061340 | uncertain, WBPaper00028754
- itx-1 (InTestinal NeureXin-like): WBPaper00037763
- nas-3 (Zinc metalloproteinase nas-3): uncertain, WBPaper00035910
- inx-5 (Innexin-5): WBPaper00034741
- inx-12 (Innexin-12): WBPaper00034741 | enriched, WBPaper00061340
- pnc-1 (nicotinamidase): WBPaper00045161
- npr-10 (G-protein coupled receptors family 1 profile domain-containing protein): WBPaper00061871
- wrt-6 (Warthog protein 6 N-product): WBPaper00003717 | enriched, WBPaper00061340
- lev-8 (AcetylCholine Receptor): WBPaper00025035
- dpy-31 (Zinc metalloproteinase dpy-31): WBPaper00035910 | enriched, WBPaper00061340

Genes expressed here: enriched, WBPaper00061340 (293):
C01B10.11, cutl-28, Y22D7AL.6, F34D10.4, sox-3, gid-2, Y43F4A.1, ugt-58, pugs-7, atat-2, Y18H1A.15, ajm-1, T23B3.2, ztf-30, C54D10.10, col-89, cutl-8, gly-5, C01C10.2, ctg-1, spp-13, C11H1.9, ZC443.1, srx-7, T14B4.5,
C38C3.6, B0395.3, F59F5.7, igcm-1, B0198.3, ttc-39B, cutl-25, F47D12.6, nhr-201, Y47D9A.1, gpx-5, abcx-1, F56B3.2, R05D3.9, C34C12.6, R07B1.5, C09G1.4, C26B9.3, C37E2.2, fbxb-101, B0416.7, lips-10, atf-2, tth-1, nhr-46,
ZK896.5, F55F8.7, fkb-7, K02G10.5, twk-16, ptr-11, Y105E8A.13, cepr-104.2, nhr-59, F36A2.10, K12G11.6, C09F12.2, col-177, oac-56, hsp-43, col-186, fbxb-82, C45E5.1, C52G5.2, tpst-1, abch-1, phlp-2, srlf-1, gtnt-38, cutl-21,
F37D6.4, B0432.1, gtnt-51, F20G2.3, nlp-58, paqr-3, fbxb-56, F57F5.3, ZC449.5, K02E10.6, T24B8.4, T01B10.5, W02F12.8, cutl-6, col-14, glr-4, npr-36, col-111, F54D12.2, B0302.5, C06E4.2, nex-3, col-68, T19A5.3, C13G3.1,
Y45F10D.14, ltd-1, col-53, C26B9.6, clc-8, ugt-59, B0393.5, F55D12.1, F26F12.3, ugt-66, vab-10, F32B4.8, ZC449.4, cutl-26, bus-18, lin-48, Y52B11A.20, col-34, C56E6.7, elt-6, glb-1, nhr-49, ZK546.2, rhgf-2, mab-7,
K09H11.4, oac-55, F16F9.4, ceh-30, F13H10.6, ptl-1, C29E4.15, F26A1.8, F09C6.11, F48C5.2, W03G11.4, F41C3.11, C34B2.11, Y38H6A.5, T23F6.5, Y38H6C.16, M03F4.6, R04B3.1, his-41, hil-7, fkh-9, hhat-1, gly-8, F57G12.2, ceh-27,
grl-21, Y38A10A.11, F39D8.3, srlf-31, Y71G12B.25, CD4.11, ptr-15, oac-46, pdi-2, hrg-1, nhr-181, skpo-1, col-174, W09G12.10, K01A2.5, H10E21.5, lntl-1, glam-5, ptr-9, col-155, fbxo-11.2, osta-2, mua-3, nssp-51, spsb-1,
nhr-91, gna-2, abu-12, unc-23, coel-1, nhr-21, lpr-5, mlt-8, srbc-57, srt-19, aqp-2, C14A4.13, tsp-4, cutl-24, pqn-83, lips-3, T10B5.10, bus-24, col-69, C16B8.2, ceh-43, nas-4, C01A2.2, dhs-16, zmp-5,
wac-1.1, mex-3, Y38H8A.1, R08C7.1, R07B1.6, Y52B11A.12, F26A1.9, cuti-1, cutl-29, Y39B6A.9, srx-59, kcc-2, che-14, F13D11.4, lin-26, T01C8.2, clp-10, dbd-14, F59B10.5, strm-1, egl-18, F32A5.4, atf-8, hhat-2, hgap-2,
blmp-1, ptc-3, F01D5.6, wrk-1, exc-7, flp-15, cutl-17, dbd-15, msp-78, tyra-3, cutl-10, bli-3, acs-3, ceh-31, pqn-74, Y24D9B.1, ZK688.1, lpr-4, F56H9.6, nhr-23, gly-6, ced-1, lpr-6, F49E10.4, col-33,
pugs-4, ZK402.3, F52C9.5, clc-5, F34H10.3, clc-6, cutl-9, gst-5, dkf-1, Y57E12AR.1, C09F5.1, clec-266, daf-5, fem-3, W09D10.5, dmsr-1, col-154, cpg-23, F59E11.7, W06A11.1, lfi-1, cutl-4, F56A8.8, C30G12.4, F33A8.7,
C54D10.9, nhr-55, ZK909.3, dre-1, ptr-22, jun-1, mam-5, mboa-1, fmo-4, lpr-3, obr-2, magu-4, F26A1.3, C49C3.15, hot-4, gei-13, F16B12.5, cutl-16

Genes expressed here: uncertain, WBPaper00028754 (9):
grl-2 grl-6 grl-13 grl-29 grl-8 grl-17 grd-8 grl-1 grd-16

Structure: ILsoR
Inner labial socket
Identifier: WBbt:0004517
Parent terms: is a IL socket cell; part of IL sensillum right; part of anterior ganglion (ant)
